G protein-coupled bile acid receptor activity
Rattus norvegicus, Gene Ontology annotations

Combining with an extracellular bile acid and transmitting the signal across the membrane by activating an associated G-protein; promotes the exchange of GDP for GTP on the alpha subunit of a heterotrimeric G-protein complex.

Identifier: GO:0038182
Synonyms: G-protein coupled bile acid receptor activity
Parent terms: is a G protein-coupled receptor activity
Aspect: molecular function
Evidence codes: IBA biological aspect of ancestor; IEA electronic annotation; ISO sequence orthology; ISS sequence or structural similarity

Genes annotated directly (2):
- Gpbar1 (G protein-coupled bile acid receptor 1): enables, IBA; IEA; ISO
- Mrgpre (MAS related GPR family member E): enables, ISS; ISO
